# PMC3974668-pone.0091742.s008.xlsx-Sheet1-Genes Down-Regulated At Least 2-Fold In SK-N-SH Cells

Organism: Homo sapiens
Source: Enrichr library Rummagene signatures
Set type: gene sets mined from supplementary tables of open-access papers
Resource: https://rummagene.com/

Labelled down (78):
- ADAMTS5 (ADAM metallopeptidase with thrombospondin type 1 motif 5)
- ALKBH8 (alkB homolog 8, tRNA methyltransferase)
- ANKEF1 (ankyrin repeat and EF-hand domain containing 1)
- BCLAF3 (BCLAF1 and THRAP3 family member 3)
- CABP5 (calcium binding protein 5)
- CCBE1 (collagen and calcium binding EGF domains 1)
- CEP162 (centrosomal protein 162)
- CHGB (chromogranin B)
- CLDN23 (claudin 23)
- COA8 (cytochrome c oxidase assembly factor 8)
- CYP4F3 (cytochrome P450 family 4 subfamily F member 3)
- DHDH (dihydrodiol dehydrogenase)
- ENHO (energy homeostasis associated)
- ERLIN2 (ER lipid raft associated 2)
- FGF7 (fibroblast growth factor 7)
- GCAT (glycine C-acetyltransferase)
- GCLC (glutamate-cysteine ligase catalytic subunit)
- GPATCH4 (G-patch domain containing 4 (gene/pseudogene))
- GPR119 (G protein-coupled receptor 119)
- GRM8 (glutamate metabotropic receptor 8)
- GSX1 (GS homeobox 1)
- GUCD1 (guanylyl cyclase domain containing 1)
- H2AC4 (H2A clustered histone 4)
- H2AC8 (H2A clustered histone 8)
- HGSNAT (heparan-alpha-glucosaminide N-acetyltransferase)
- HS6ST3 (heparan sulfate 6-O-sulfotransferase 3)
- ING1 (inhibitor of growth family member 1)
- KCNG4 (potassium voltage-gated channel modifier subfamily G member 4)
- KLHL26 (kelch like family member 26)
- KRABD5 (KRAB domain containing 5)
- KRT85 (keratin 85)
- LIAS (lipoic acid synthetase)
- LRRN3 (leucine rich repeat neuronal 3)
- LTB4R2 (leukotriene B4 receptor 2)
- LZIC (leucine zipper and CTNNBIP1 domain containing)
- MAGEE1 (MAGE family member E1)
- MAP2K6 (mitogen-activated protein kinase kinase 6)
- MMP16 (matrix metallopeptidase 16)
- MUC6 (mucin 6, oligomeric mucus/gel-forming (gene/pseudogene))
- MYOD1 (myogenic differentiation 1)
- MYOZ2 (myozenin 2)
- NECTIN3 (nectin cell adhesion molecule 3)
- NEFM (neurofilament medium chain)
- NR0B1 (nuclear receptor subfamily 0 group B member 1)
- NR4A3 (nuclear receptor subfamily 4 group A member 3)
- PDK4 (pyruvate dehydrogenase kinase 4)
- PDLIM2 (PDZ and LIM domain 2)
- PEX11B (peroxisomal biogenesis factor 11 beta)
- PFN4 (profilin family member 4)
- PPP2R2B (protein phosphatase 2 regulatory subunit Bbeta)
- PSMD8 (proteasome 26S subunit, non-ATPase 8)
- RHEB (Ras homolog, mTORC1 binding)
- SH3PXD2A (SH3 and PX domains 2A)
- SH3RF1 (SH3 domain containing ring finger 1)
- SIX2 (SIX homeobox 2)
- SLC43A1 (solute carrier family 43 member 1)
- SLC66A1 (solute carrier family 66 member 1)
- SPRY1 (sprouty RTK signaling antagonist 1)
- SSC4D (scavenger receptor cysteine rich family member with 4 domains)
- SYTL3 (synaptotagmin like 3)
- TANGO2 (transport and golgi organization 2 homolog)
- TLX2 (T cell leukemia homeobox 2)
- TMEM86A (transmembrane protein 86A)
- WNT10B (Wnt family member 10B)
- WNT6 (Wnt family member 6)
- ZDHHC21 (zDHHC palmitoyltransferase 21)
- ZNF117 (zinc finger protein 117)
- ZNF275 (zinc finger protein 275)
- ZNF490 (zinc finger protein 490)
- ZNF595 (zinc finger protein 595)
- ZNF641 (zinc finger protein 641)
- ZNF708 (zinc finger protein 708)
- ZNF716 (zinc finger protein 716)
- ZNF718 (zinc finger protein 718)
- ZNF726 (zinc finger protein 726)
- ZNF728 (zinc finger protein 728)
- ZNF732 (zinc finger protein 732)
- ZNF90 (zinc finger protein 90)

Study: PMC3974668
